Organism: Xenopus laevis
Source: Gene Ontology annotations
Aspect: molecular function
Evidence codes: IEA electronic annotation

Genes annotated directly: enables, IEA (6):
enpp2.L, pld6.S, pld1.L, enpp2.S, pld1.S, pld2.L

Further genes annotated to more specific terms (2):
napepld.L, napepld.S

GO term: D-type glycerophospholipase activity
A glycerophospholipase activity that cleaves the second phosphodiester bond between the phosphate and phospholipid, releasing a phosphatidic acid.
Identifier: GO:0004630
Synonyms: D-type phospholipase activity; phospholipase D activity
Parent terms: is a glycerophospholipase activity; is a phosphoric diester hydrolase activity
Child terms with annotated genes: cardiolipin phospholipase D activity (1); N-acylphosphatidylethanolamine-specific phospholipase D activity (2)
